Organism: Homo sapiens
Source: GTRD 20.06 (part 2 of 7)
Method: at least one ChIP-seq meta-cluster of the factor in the promoter, -1000 to +100 bp from the transcription start site

Bound genes, continued:
SLC9A5, ENSG00000267280, STRN, ERMARD, DISP1, CCDC40, SMIM5, ADAMTS15, NPPB, ENSG00000226200, AL157392.5, FBXL16, PPM1N, KIAA0319L, SAMD11, ENSG00000225422, AL139246.5, ESRRA, MCCC2, GRHL1, ENSG00000268595, LINC00570, ELOA-AS1, ZNF268, ADORA2B,
EMG1-1, AXL, FFAR2, C1QTNF6, FAM218A, DNAJC27, ENSG00000255899, HAVCR2, ECT2, DDAH1, RNA5SP174, PDYN-AS1, DNAL1, RNA5SP528, ABLIM1, LRP12, TSSC2, SLC38A7, CSNK1D, GBX2, LINC01117, RBBP9, TWF2, L3HYPDH, ENSG00000246982,
ZAP70, OXLD1, RBM20, B3GALT4, RPUSD4, THNSL1, MAP4K5, TRMT2B, C1R, PRDX3, RNF208, SMG6, CNPY3, UQCC5, ZSCAN10, H2BC6, WDR91, QARS1, ARID3A, HAS2, ENSG00000178636, LOC105379350, ENSG00000228750, IFRD2, GLIS3,
AC005625.1, UTP3, CCNC, CENPB, ACHE, GATA5, PBRM1, PRPF39-DT, TRIM11, ABCA3, KCNN3, CABIN1, AC109462.2, VWA3B, SELENOI, ENTPD6, TBL3, ZNF75A, ASS1, Z93930.2, FRMD4B, SHQ1, CRYZ, CITED4, STRA6,
ENSG00000250573, GPR176, LINC00885, ENSG00000267063, CSF1, ZFX, HTR7, ROBO3, PDZD11, PRH1, HLCS, AC005614.1, GIN1, MOV10, PCOLCE-AS1, RILPL2, SF3A2, HAUS4, CDK5R1, ENSG00000268870, MDH1B, ENSG00000282827, MXRA7, ENSG00000254973, ENSG00000268230,
EDRF1, PSME3IP1, ORMDL2, MED8, MRAP2, ZNF76, ZNF747, ARID1B, DLGAP1, SENP2, SEPHS1, BBS4, C1orf35, POLG2, AC083843.2, ZNF443, ENSG00000175604, TMEM144, BOLA3-DT, ENSG00000250794, AP002433.1, PFDN2, NCOA6, TLE1, POU2F1,
GEMIN5, ZNF70, COX10-DT, SASH1, RPL11, AAK1, AC004839.2, ZNF350, CHST2, ENSG00000249898, SUGP1, DNAAF1, IBTK, UBXN8, ACP7, AKAP13, LINC00484, HDDC2, HLA-E, PHETA2, MAPT, REEP1, IST1, PHB1, IL7,
TMEM18-DT, BCL7B, CIC, MAP2K4P1, LOC100507250, RWDD4, TSLIG3B, URGCP-MRPS24, GPR19, RNU6-698P, ZNF213, CALCOCO2, C3, PFKFB2, DTNA, ZNF674-AS1, LNC-LBCS, HOOK1, CA13, HOOK3, ARL6IP1, HSPG2, AL162311.3, ZNF488, ENSG00000267676,
OVOL1, NPB, ENSG00000237947, TMEM234, CNIH3-AS2, CSPP1, RCBTB2, MRPL58, CPEB1-AS1, TMEM205, CAGE1, LINC02608, CDC42EP1, MSRB2, TOX4, MTSS2, GDF2, KIF23-AS1, ENSG00000250238, ENSG00000255292, MANEA-DT, BAG1, ENSG00000272896, MTMR12, ENSG00000282870,
LGMN, MIR4256, CDH20, CRPPA, SLC30A10, RPS27AP4, CT55, SCP2, ENSG00000212978, CERS1, LINC02259, TOB2, LINC01322, YJU2, SPMAP2L, LOC101927608, HSBP1, MIR6781, AC103702.1, BEST1, MTURN, RPA3, SCAPER, ZNF286B, LINC01128,
PCNP, DIP2C-AS2, DALRD3, FKBP7, FAM174C, ENSG00000226314, RXYLT1, PDXP, PCYT2, ENSG00000233243, TIPE1, S100A16, ABHD8, LMBR1L, TRIM4, WNT10B, UCKL1, ANKRD11, NPFFR1, ARX, NINJ1, MIR4706, TP53BP1, CDON, APOBR,
CYP26A1, SNRPF-DT, MRPL22, MIR7854, PALM, CBR1, CATSPERT, RECK, SLC35D3, MRPL36, SPI1, PRAM1, DDIT4, DRAM2, GTF2H3, EP400P1, BDNF, CPT1C, RPL36A, TMEM26-AS1, INO80C, ARNT2-DT, ENSG00000248290, EPC2, MSANTD3,
MARVELD2, ARHGEF26-AS1, DZIP3, SPRTN, COQ9, HSD17B4, SAA1, U2SURP, CDK8, FBLL1, C5orf22, ADNP2, PRDX5, AL157813.1, RAB17, ENSG00000244493, ENSG00000063587, ABTB2, ENSG00000267432, LIN52, EXTL3, ANKRD17-DT, ANKH, AGO4, HMMR,
NCAM1-AS2, USP20, HLA-F-AS1, SRSF1, FNTA, TBCEL, MRPL52, APAF1, AC022182.1, ENSG00000281641, RBM8A, DLK1, SYT1, ENSG00000226856, PPP1R3F, C1RL, ENGASE, RFX6, ACTN2, AC113391.2, ENSG00000260735, PXMP2, PTPN22, CD27-AS1, AL035420.3,
CAMK4, WNT9B, ENTPD3, CLCF1, ENSG00000206145, GPN1, CRYBB2P1, NDUFS4, AAGAB, SCYL3, CSAG4, MIR4515, FAM76A, CCDC186, TMEM14A, ENSG00000280161, AC090115.1, SRP68, ENSG00000267395, AHI1-DT, BORCS8, TUBB8, SHISA4, TAF1A, ENSG00000259285,
MLF1, CREB3L2, LMNA, PRR29, DSTYK, AAR2, ENSG00000259130, TBC1D17, AGTPBP1, STRAP, C17orf100, USP38-DT, CITED1, TMEM105, TMX4, CRLF1, SLC12A5-AS1, IQCB1, UCN, MRPS26, AC063976.1, LRRC34, ZSWIM9, PPP1R13B, PRSS3,
LINC00385, SNIP1, ATP6V0C, SLC2A5, DNAJC21, GSN, MON1A, GJC1, SGCE, TSSK3, ENSG00000279584, AP1S3, RAP2A, EIPR1, AVL9, TAFAZZIN, FAM215A, RHNO1, MPV17L2, DNAH14, ENSG00000257582, AC026202.3, LY75-CD302, NUP93-DT, OAZ1,
ZNF286A, MESP1, BORA, SCARNA18B, SEC23A, HSD17B7P2, CLK3, DPF2, TENT4A, S100A10, ABCF3, NFIB, CISH, RPL10P15, AL606970.2, POFUT2, PPP4R3B, ENSG00000215878, CBX6, LEPROT, ATP1B1, RAB15, NHLRC2, COMMD8, UNC93B1,
SLC6A8, TMEM120A, ZNF300, ATE1, ADPRS, XPC, LRCH1, ITPKB, NQO1-DT, TRAPPC13, SNORD45C, MLPH, SLIT2, PIAS3, AC138466.1, ZNF430, PHF7, ENSG00000250159, ASCC2, NR2F2, DENR, ENSG00000266673, TMEM168, ENSG00000232725, TMA16,
PDK2, ENSG00000259155, PSME3, SOX21, KCNQ2, RPL23AP82, ZFPM2, FAM135A-AS1, AC090360.1, CHD4, KMT5A, PTPRU, ADGRG1, PACRG, RPLP0, TOP2B, LOC102546299, UTP23, ZFHX2, PIGS, ENSG00000261130, PLXNC1, SEMA4A, PRMT2, TRAPPC8,
LEMD3, SLC6A15, DYNLT4, ANGPTL6, LAYN, SARS2, FCGR2A, PIGP, MIR3659HG, RBM6, ISM2, NPAS2, REEP5, LOC105370947, PIEZO2, ANO9, TNRC6B, CDC20, AGAP1, ENSG00000267990, CT62, HEATR6, ZNF219, ARHGEF10, PSTPIP1,
DNAI1, ZBTB46, RPL8, LINC02851, PMPCA, EFNA3, MAN1C1, ZBTB11, LOC124900433, RAB20, AL050338.1, DNAH9, CCT4, SMARCA4, AC027307.3, CDYL2, SGTA, DNAAF3, LOC100287290, ZNHIT2, ENSG00000233836, ENSG00000250654, TMEM186, PJA2, AP001363.2,
ENSG00000224786, SSC4D, SLC35B1, IFITM5, Z93241.1, UBB, PSMB9, BAIAP2L2, LAMA2, QTGAL, JRK, RND1, CENPH, PEX6, AL033504.1, MARCHF2, ENSG00000227702, FRMD6-AS1, ENSG00000230710, ENSG00000254692, ANKRD31, ZNF138, MPP2, TRIM59, HNRNPA3,
QDPR, INO80B, HOXC-AS1, NHLRC3, TH, BTD, PPTC7, LMX1B, TBPL1, MED30, AC034102.6, ENSG00000271784, ANKRD49, GEM, FAM151B-DT, NR2C1, TMEM253, EPHA5, SRD5A1, CCT3, NLK, MIR432, ENSG00000265574, ATP13A2, KATNIP,
SEC23A-AS1, CRIP3, NECTIN2, ENSG00000279609, AL049796.1, PPAT, PRPF3, RAD54L, RBKS, UTS2B, IGF2BP2, NOP53, PBXIP1, DNAJB5, ARHGAP5, FAM81A, DCAF8, TPRA1, TRMT1L, TCFL5, C1orf226, ZNF713, ENSG00000255198, ENSG00000275674, ENSG00000224555,
LOC100288590, STPG2, TAX1BP3, ATP6AP1, AC245452.5, SPATA4, EXOC1L, MACROD2, FKBP8, AL691432.2, TFG, SNCA, DUSP3, PPP1R12B, ENSG00000256966, WASL-DT, SMAD5, HACD1, MTUS1, ZHX1, MICA, B4GALNT4, URB1, ENSG00000260537, MOGS,
FKBP1A, TSTD3, ZNF502, RANGRF, IRAK1, LINC02525, B3GNT2, ADAMTSL5, AL390294.1, NET1, MALL, STRBP, OVOS2P, AC010530.1, SRSF7, PHF2, IRAK2, AC120042.1, LPCAT4, ENSG00000232756, DUSP5, COX10, TBC1D1, SEPTIN1, PPCS,
IQSEC3P3, ADAT2, GRK2, C1orf52, NECAB1, PRPF39, ENSG00000256969, ZNF41, H4C11, AC083801.2, RECQL5, PIP5K1C, SEPTIN3, ELOVL5, CRYBG1, CETN3-AS1, RCOR3, ASPSCR1, ENSG00000197912, GSR, TTL, MCUB, TMUB1, ARHGAP27, VPS45,
DNAH8, B4GALT7, SLC30A6-DT, GLIS2, UBE2L6, ZMIZ2, ENSG00000274760, RPL35, PUSL1, SNORD60, ENSG00000267778, SOX6, METTL23, LINC02432, BMS1P4, TUBB, TEPSIN, PRELID3B, HLCS-AS1, AC244034.2, SHLD1, HIKESHI, LOC105371899, DLGAP4, SSU72-AS1,
ATP6V0E2, PRR14, LOC124906685, OVCA2, RNH1, ENSG00000203363, ENSG00000233008, ZNF235, ZBED8, AC006026.3, RNA5SP351, SCO2, FMNL3, ACO2, PTDSS2, CAPRIN1, MAPRE1, TRAFD1, PTPRN, CKAP5, ELOVL1, ENSG00000213888, SLCO2B1, ZNF892, BMERB1,
MYO5A, ADPGK, TLCD4-RWDD3, SLC28A2-AS1, TRMT61A, NKAP, LINC02709, ACTN3, DUSP9, ENSG00000228015, GOLGA4-AS1, SNX16, FBXO36, PYURF, BEGAIN, CARHSP1-DT, THAP10, ENSG00000246263, ENSG00000280303, LINC01833, HILPDA-AS1, KCTD21, LSM1, LRRC37A16P, ENSG00000237978,
ENSG00000245552, RFNG, HCG18, AC005837.4, CPNE1, TRIM17, DEPDC1, NEFH, ENSG00000249141, SNTB1, PTPRG-AS1, WASL, ZNF548, MATN3, IRF1, EHMT2, TBX5, KLHL12, GRAMD1C, ENSG00000255139, ADGB-DT, NEDD9, ARHGAP40, AC112907.1, EMD,
ENSG00000279329, CEBPD, ETV6, ENSG00000238132, ZNF175, ORC6, ENSG00000237601, SNN, CCDC28B, SENP1, AC051619.7, NFS1, CCDC194, FERMT3, LOC390251, PTP4A3, DTL, ENSG00000234177, ZBTB33, MSANTD2, CCDC122, AC007656.2, AIMP2, ENSG00000259010, MIR6821,
SIM2, CLK4, H1-2, NDUFB2, ZC3H12A, NEK7, AF067845.5, ZNF836, TM9SF3, DUSP16, RTL10, H2BC18, PAIP2B, TRPV3, HACD4, SLC25A5, SOX11, TIMM8A, H3P20, PGBD1, CLOCK, NDUFS3, PPP2R3B, TCF24, LACTB2-AS1,
EMSY-DT, TTC23L-AS1, ENSG00000205534, TMEM191C, FAM120A, TPSP2, OXCT1, AC093152.1, SREK1IP1, TMSB15B, TOP6BL, SAMD4A, CACNA2D4, ENSG00000255909, EIF3E, PRXL2A, NETO1, DYNLT2, ASS1P1, TMEM221, PRPF40B, TYROBP, ALDH7A1, PCSK9, GLYCTK,
KANTR, HDGF, MACF1, UVRAG, DMKN, LGALSL, CDH13-AS2, DNAH3, ORAI1, H3-3B, GLS2, MEOX2, ENSG00000266950, NPTX2, BZW2, NSRP1, GRIN2D, LOC100419318, MTIF3, ENSG00000253172, AP003501.1, TTC32, AC012368.1, SOX21-AS1, LINC02213,
SYMPK, WDR75, ENSG00000267140, ZFX-AS1, ENSG00000203761, M1AP, FAM217B, CADM4, MCM8, ACKR2, RAB22A, NAT16, RAB40C, SYNGAP1, IGLV4-3, GLRX, MECP2, GDAP1, DAPK1, OTUD5, EPHX3, FBXO27, SGMS1, PFKFB1, FRMD1,
AAMDC, OSTM1, TRIM14, NOPCHAP1, AC107976.1, THBS4, ODAD1, NEK8, ARC, LINC01485, AL158151.3, ERO1A, ZNF200, NQO1, ERF, RRAGB, PTGES3L, MCCC1, ANAPC13, DHX15, AC105137.2, GPC2, AMHR2, RASGRP2, ADGRE3,
ZNF638, CAPS2, ASPH, H2AC11, INPP5A, GPI, P2RX4, NLRP12, ZNF526, SACK1A, HOXB8, PARL, AC006504.7, ENSG00000178882, NAA25, DNAJB1, RLN3, TBCC, NFATC2IP, MIER2, DERA, RNF213, ENSG00000257489, MIR1260B, ENSG00000265008,
SNORD46, MIA2-AS1, AC084018.2, FLJ30679, SPR, SMC4, SPDYC, ENSG00000267334, ENSG00000230185, HNRNPH1, BTBD3, ENSG00000272657, PTGER3, CHRAC1, RYK, TMEM52, RNF113A, IGLV1-47, MEIS2, FSTL3, GNL3, CDCA4, CDC23, NDUFB7, USP39,
CISD3, SNX6, CD19, ENSG00000232104, ENSG00000230500, CAVIN3, RNA5S12, TMX2-CTNND1, MOGAT3, FAM174A-DT, FST, ENSG00000228791, CYP2E1, JAG2, CALCOCO1, HCLS1, ZNF607, PRSS16, RPL12, PBK, EPHB4, DHX36, ZNF213-AS1, MBNL2, TEX10,
CAMKV, UBQLN1-AS1, PLBD1-AS1, MIDEAS-AS1, IFT20, RN7SL657P, XYLT2, ENSG00000225259, NIF3L1, EIF4G2, PCSK2, AC007375.3, GOLGA7, MTR, GPR153, ENSG00000272789, AC092468.1, TMEM40, ABRAXAS2, BAZ2A, AC068205.1, ABCG2, AC016257.1, PTPRG, PUS1,
ATP13A4, AL135818.2, KRABD3, NDUFV2-AS1, EZR, ENSG00000258539, ENSG00000233246, C19orf12, ENSG00000264488, CRYBA2, KMT2E, MBTPS2, YAF2, SEC11C, NUP50, ADRM1, ENSG00000226964, CEBPA-DT, IRGQ, AC091212.1, GFAP, ADAMTS10, PAEPP1, RBM27-POU4F3, KALRN,
PPFIA4, ENSG00000233509, ENSG00000272057, TBCCD1, TBX1, MAP3K5, SLC22A15, RN7SL774P, EGFL8, CEP120, DRAP1, PCOTH, ILRUN-AS1, CCDC9, CCDC146, AC010997.2, SUCLA2, NOL7, CTNND1, ROMO1, NMT1, PAQR9-AS1, CDC20-DT, TRPV2, TENT5D,
RHPN1-AS1, SNORA74B, ENSG00000231881, ENSG00000238287, SLC39A9, IL5, FTCDNL1, LOC100505942, ZSCAN12, ENSG00000224620, RPLP2, ZFAND2A, YARS1, AC011481.1, H2AC17, P4HA3, ENSG00000236869, DCAF1, ENSG00000224669, MICB, GCNT2, HORMAD1, LINC01336, RNVU1-21, DCK,
ENSG00000273784, TMCO4, TTLL9, RCAN1, AK3, AC078846.1, KCNJ3, NEGR1, KLHL2, ENSG00000228432, NDUFV3, ENSG00000267125, WHR1, SCN11A, ENSG00000259709, CCDC137, CFAP119, SPNS1, TRAF7, MKX, ENSG00000261423, BRCA2, VRTN, EXOSC7, UBAC1,
DDX11, ABCD2, ENSG00000283208, ANO10, TRNP1, SREBF2, CPE, PDE11A, G6PC3, FIP1L1, SLC6A2, ZNF317, ZNF274, KANSL1L, NARS2, GPAA1, NAB1, TADA2B, BID, AL355870.1, ZNF606, Vault-3, PEX26, MRPL10, LINC02506,
SPOCK1, SRSF4, DNAJA2, MSMO1, ATXN7L1, ENSG00000236146, SPINK9, AC002310.4, ERP44, ITPR2, SLC29A1, ANKRD62P1, SNORA17A, ZNF540, GHSR, FGF11, ABCG1, CLPB, TAF12, SMAD4, ENSG00000279877, H4C8, AC090607.5, SLC35B4, KRT10-AS1,
CFAP92, NKX6-1, MBOAT2, NUTM2A-AS1, BAG6, TFB2M, EYA3, GLMN, RNASEH1-DT, BTBD1, PPFIA1, ENSG00000242736, PSMB1, PPP1R3B, PLD6, PI4KB, LRRC47, ENSG00000151327, PITPNB, TRAPPC5, EDC4, NUP88, CDK9, SNORA16A, FGF21,
PHF21A, OAT, SMC6, HSPB6, BOLA3, FOXK1, FLNC, ETV4, RFWD3, ENSG00000225138, ENSG00000259404, MAP1B, FOXP2, TIMM10B, NPC2, ATP6V0E2-AS1, SLC17A5, MIS18BP1, XTBD1, THUMPD1, SORBS1, CDC40, SPECC1L-ADORA2A, TERT, ENSG00000171483,
RAB9A, PTPRK, AC007834.1, PDK4, ALG3, ZNF257, RNF146, MIR34C, ZNF84, TOR1AIP1, DDX59-AS1, AL844908.1, NOP35P1, ARPC4, CD247, NBPF25P, PADI2, ZNF155, ARFGAP2, MKRN2, ESCO1, SLK, ZNF408, KIRREL3-AS3, NKX2-2,
ASB15-AS1, NAA50, KRT17, DES, FSCN1, AC108025.1, HIGD2B, CEP57L1, PIERCE2, TRAPPC2L, SNORA26, ANAPC15, FAM220A, KRABD4, EXOSC6, IRF6, CDS1, GAN, TXNIP, MAP4, PTPN23-DT, ENSG00000280734, IL1R1, KCTD14, SBNO2,
PRIM2, LINC01565, ENO3, NLRP14, LOC101928796, BANP, HEATR5B, SLC25A23, LOC124904701, MEF2A, AC010761.2, BARX1-DT, ZNF565, SERBP1, FHIP1B, ZNF691, PALD1, USP3, AC044802.2, TLL2, FAM86B3P, DISP2, ATP6V0A1, ENSG00000260007, CRNKL1,
NAGPA-AS1, ENSG00000265888, DRC1, LOC124904917, LPXN, HIPK1-AS1, PDE4B, COA7, ENSG00000254635, ANKRD6, ZNF347, LDB1, MKRN3, ZNF580, DCAF10, SPCS2, U2SURP-AS1, ABHD14A, CCR5AS, PPDPF, PICK1, COMMD5, GLIS1, KLF5, THAP6,
CEP85, SAFB2, DPH1, CCDC14, PDIA3, BHLHE40, PLGRKT, HYLS1, ENSG00000267278, ENSG00000249085, AK7, CDCA4P1, TRBVB, SLC9A8, ENSG00000177447, AGPAT5, ATG5, CLN3, PRADC1, CDH23, SYNGR1, NDUFA13, LINC00958, RCC1L, RABEPK,
RANBP3-DT, ENSG00000245768, FAM86EP, ARNT2, AQP8, IER2, KIF1A, MAPK8, UIMC1, CAMK2N2, CNTNAP1, RPS23, MTF1, AC010320.1, ADAM33, ENSG00000226819, ZCCHC14, BRD7P5, TRMT61B, TBC1D4, IGFBP2, FUT8, SIL1, ZNF484, RBM26-AS1,
SRPK2, GBA1LP, ZMAT2, PLBD1, FAM242A, ING4, MYH14, ENSG00000259827, ENSG00000233352, PPCDC, PRKX, ZNF44, NDE1, ENSG00000268643, TDRD7, MIS12, EIF2A, EPB42, BIK, SPC24, MPHOSPH8, STK17A, CHSY1, ENSG00000277072, HBQ1,
TRIM33, WDFY3, PRPF18, CLSTN3, CFAP61, MCM9, LOC124905134, DCUN1D5, KLHL7, ZNF786, CBR3-AS1, EMC2, NCAM1, ENSG00000255085, LOC791091, UTP6, PIK3C3, HS2ST1, RNU2-4P, AC006213.2, WDR44, ENSG00000227685, ENSG00000272086, HCCS-DT, CAMK2N1,
KLF15, COA1, ADAM29, PTPN9, OGA, AL391069.3, ATG16L1, LRRC7, LIFR-AS1, MAPKAPK2, PCLAF, MRPL57, C17orf58, HARS1, AC008667.3, NORAD, PITRM1, CLPX, ENSG00000259843, SFT2D1, NAP1L5, FGFR1OP2, AKAIN1, FLNB, AC113398.2,
TATDN1, MANBAL, KCNA4, LSM8, AL356488.2, AL132801.1, ZNF322, SMUG1-AS1, LAP3, CAPN12, CREB3, ENSG00000243280, AC133552.5, SCRN3, SLC35C1, ZC2HC1A, PSMC3, CTSZ, SCN1B, ENSG00000282728, AL356019.1, ETHE1, WAPL-DT, LMO4, AC079949.2,
ENSG00000283619, CAMKK1, ENSG00000244513, RDM1P5, LRRC37A17P, ZNF597, FAM171A2, GFUS, DCPH1, SRSF10, PRRC2C, RBPJ, CBR4, H2AC20, PAWR, PPP1R37, MIR6853, TMEM229B, ENSG00000246250, HIVEP3, LINC02226, SPON2, LOC105374629, FAAP100, PLK5,
ATG9B, GABRQ, ARSK, H2BC9, CCNI, FNBP1, NINJ2-AS1, RPL22P19, ENSG00000257802, AHDC1, TTC14, SLC38A5, ENSG00000255606, GPD1L, RIT1, ZKSCAN5, NPPC, RPL21P117, IFT122, MBD3L1, AP1S2, UTP15, MXD1, ENSG00000254091, DTX4,
CS, C5orf24, B2M, MLLT10, NOP10, NSUN4, CDC25B, ATOX1, ENSG00000224093, RBMX2, ROR2, SLC26A1, ENSG00000280187, CSF2RA, ENSG00000232633, TROAP, MYO16, ENSG00000282840, LINC02643, VSIG10, ZNF765, LEF1-AS1, MYH10, ZEB1, ERAL1,
ATP10A, PWWP3A, AL732314.6, IL17RD, ALKBH7, MED4, DENND2A, NT5C3B, GNG4, CASC3, ENSG00000252839, RBM22, PYROXD1, NOSIP, STAM, ADAMTSL4, WDR45B, AL158211.3, KCTD20, FXYD7, TMEM175, DIRC3, CCDC57, ALG13, CIAPIN1,
B9D2, STAT6, RAD51D, SCAI, RPL30, LCT-AS1, URI1, ZSCAN20, AFF1, AC022098.2, AC074135.1, RHEBL1, PSMD10, WDR55, NEK3, ZNF570, MBD5, ARHGDIA, PYCR3, SHROOM3, NAA15, CCDC61, SYPL1, WDR24, RASGEF1C,
ACACB, BMI1, URB2, DDR2, DZIP1, VRK1, SELENOT, RSAD2, GLT8D1, PIK3CA-DT, ENSG00000254680, PARP8, LPGAT1, BST2, TIMELESS, SPINT2, AC108463.2, PPID, PPIL6, ARSI, PSMA3, KLK8, LNCMB1, LOH12CR2, MIR3689D1,
CD276, AC098850.2, AC128687.2, EPCAM, ZFP91, MYADM, PTEN, ENSG00000280032, MRI1, SOAT1, PTCD3, NDUFC2-KCTD14, LNPEP, FOCAD-AS1, ENSG00000272645, ENSG00000279781, ARHGAP42, ZNF426-DT, ANGEL1, ENSG00000196295, AC069213.1, ARHGAP19, MAN1B1-DT, RETREG3, AHCTF1,
PARP1, ENSG00000280340, ENSG00000250979, LATS1, ITPA, IFI30, RMP64, TEN1, INPP5F, ANKRD11-AS2, AGPS, TMEM11-DT, ENSG00000269054, KCTD15, PVRIG, MPG, FBXO31, SP110, DNAAF5, QSER1, CYP2T1P, ENSG00000228839, GDF5, AK1, TUBA4A,
ENSG00000273644, RAB23, TSPAN12, ENSG00000259080, AL359711.2, CUZD1, UBE2Q2, PLPP1, PELO-AS1, RAB3GAP1, RPS2P6, CNIH2, H2AC6, SNORD38A, ENSG00000255104, FBXL12, EPIC1, MEIS3, PPIB, ENSG00000170919, CHMP5, DIO2-AS1, AC087239.1, CAMSAP1, SPRYD4,
AL033528.2, NSD1, CDHR1, RHAG, JTB-DT, TSHZ1, HDAC1, NRIP3, AC008655.2, ENSG00000250535, PPIL1, ENSG00000237276, RNF8, TIRAP, BCAT1, SP140L, REELD1, LOC124903852, CPSF1, MEIOC, ENSG00000232065, SETD5, IFT88, LOC107985020, BTBD9,
FZD1, ADAM11, RTL8B, HELZ2, ACYP2, WNT1, SORD2P, PTX4, TEP1, CMC1, ZC3H12C, ENSG00000261884, ENSG00000236617, HNRNPU, AL133346.1, AC123595.2, ENSG00000234518, VAC14, ENSG00000231031, PPP4R2, RASGRP4, DENND6A-DT, ENSG00000282278, GABRE, AC012358.3,
MORF4L2, UQCRC2, RHOF, RFX7, MRPL32, RTCA, RBM45, SH3RF1, REXO4, GPBP1, SLC35E3, FAM221B, ABHD5, SRSF8, ENSG00000258881, PSMD14, PNPLA2, COPG1, E2F4, UBE2D2, SPATA20, CLPTM1L, GRAMD1A, TDRP, RNASEH2B,
TMOD1, ENSG00000224086, GTF2IRD1P1, GLRB, SLC25A3, DAXX, FAM47E, LRIG2-DT, LOC124902108, METTL15, PSMD8, AL139288.1, MCF2L, RPS6KA3, BLOC1S3, CYP24A1, RPL13AP19, ATP6V1E2, PSMB8, LINC00662, EFHD2, ZNF708, INKA2-AS1, CTH, TXNL4B,
RANBP6, RFT1, ENSG00000229715, ENSG00000279140, TMPRSS12, PYGL, PRKAB1, IL1RAP, MAPK13, ENSG00000145075, MRPL2, ENSG00000232332, VWA1, DDIAS, SLEAR, DOK1, NDN, PPFIA3, ENSG00000269646, AC093424.1, LINC02955, HACD2, AL035427.1, ERBIN, MAGEB1,
ENSG00000255236, ENSG00000228327, NBPF12, BPTF, ANKS1A, ENSG00000230690, GPR157, ENSG00000279422, RN7SL263P, C1QBP, TNFRSF11B, MLLT6, LINC00567, NDUFS8, CDK4, MTHFSD, TBL2, NEUROD1, UAP1L1, AC092944.1, RACGAP1, AC026458.2, TRIM29, CREB3L3, TEAD3,
TMEM123-DT, DBP, AP000347.2, SLC38A3, ALPL, MAGEF1, PRPF38A, ENSG00000205794, GRM5, KCNMB4, DDX50, KMT2B, PEDS1, LOC101928087, IZUMO2, CHDH, MIR4710, CA3, ENSG00000141858, YPEL1, HEXIM2-AS2, ENSG00000242531, DIS3L2, USP1, ENSG00000231654,
DPY19L2P2, GLT8D2, SSBP4, DOCK10, CTHRC1, HERC6, ENSG00000272822, MFSD8, GPR156, HCP5, BTBD7, ZNF318, DCDC2, SLC8A1, ABRACL, AIG1, RAPGEF4-AS1, ECE1, SRRD, IL12RB2, ENSG00000253882, ENSG00000260170, UBE2E1, NEDD1, ENSG00000228201,
ENSG00000271991, PSME4, SLAIN2, LOC105370047, MPC2, STX12, CROCC, MORC2, ENSG00000237298, STK38L, HTRA2, FOXD2-AS1, UQCC3, AC087289.2, MYCBP2-AS1, FANCI, LOC105370777, ANKRD23, ZNF419, IFI6, Z99943.1, ZBTB44, TNFRSF19, ENSG00000223843, AC020765.2,
CEP126, PSMD9, ENSG00000272502, OLFML3, RAD50, LOC100506235, RNASET2, DENND11, TAF4B, TBC1D15, SNRNP25, LINC03008, LINC01436, NDUFS6, EIF2B2, RNU6-1191P, CDX4, SBK1, SEMA3F, LZIC, COX7A2, ITIH5, ENSG00000260493, ITGB4, SLC16A9,
DDX19A-DT, PNO1, PCDH8, CLDN14, SRCAP, EPS8, HTR5BP, CENPBD1P, ZCCHC12, DOCK4, SCFD2, CHCHD2P1, FLOT1, PHYKPL, ZNF485, DHRS1, RASL10B, ZNF507, CCDC148, HNRNPA1, CLIP1, CPNE8, ENSG00000280132, ENSG00000278773, EPDR1,
EEF1B2, DDN-AS1, AC118755.2, ZNF546, OPLAH, RBM12B-DT, HIRIP3, SON, ENSG00000230899, UBR2, ENSG00000250061, LMO2, BCAR1, CAB39L, ENSG00000282413, SV2B, ENSG00000278013, HUS1, ENSG00000272146, GRM3, CARF, FAM163A, TRBV29OR9-2, HRC, MRM1,
NCDN, ANKRD35, MNT, CADPS, ENSG00000282996, ENSG00000252139, MYG1, UPF2, IDH3B, ENSG00000232098, EIF3J, COLEC11, CYBRD1, PCED1A, MDH2, ATP6V1B2, ENSG00000260282, LUC7L, ADAT3, AC008622.2, LMNTD2, WDR1, AC067750.1, TMEM14C, CRHR2,
GTF2F1, KIF2C, ENSG00000228667, RABGEF1, STRIP2, RC3H2, SLC35E4, SELENOOLP, NOP58, HNRNPC, CYB5R5, PTK2, LYST, BOD1, COPS7B, ENSG00000261595, MGME1, C19orf73, KDM4A, AL713866.1, DHX32, HES7, RNA5SP18, ENSG00000215838, MRPL21,
ROCK2, NEDD4, ZNF35, PIM2, LOC100130612, CDC42EP3, PANK1-AS1, ENSG00000254670, RXRB, AC008736.2, MIGA2, MXD4, PIH1D1, ZNF503-AS2, STOML1, ELP1, GDAP2, TMEM86A, FABP5, WHRN, NPTX1, SLC41A3-AS1, LINC02524, RSBN1, KLC4,
OXR1, ENSG00000283141, ENSG00000188086, PGBD5, LINC03015, EFNA5, ORC2, ENSG00000220412, UBA6-DT, ENSG00000196096, AC097358.2, COXFA4L2, MFSD11, PSMD7, NEFM, ITGB3BP, ZFYVE1, FLJ16779, VPS9D1, FANCE, TMEM39A, ARGLU1, ENSG00000271414, PNPLA8, DGCR6L,
DNAJC24, PISD, ENSG00000241859, MSRA, MTFR1L, SYT7, LRP11, MIR320A, RCOR2, NEURL1B, ZNF491, PIK3CD-AS2, FBN3, PEX19, KCNH6, EPPK1, CROCCP2, EPHA2, BUB1B, EPN3, ZNF730, PTH2R, FPGT-TNNI3K, NUP58, RNF220,
ZFP28, ZNF333, ENSG00000271707, CDKAL1, AC027031.2, AC105020.6, ENSG00000004866, CLIC2, LOC100131496, PUS10, LOC100420569, DCTN2, UCK2, ZC4H2, OBI1, LZTR1, AMN1, STAG1, LIMK1, BLVRA, TGFBR2, ISCA2, L3MBTL3, ARHGEF4, ENSG00000255254,
GLRX2, ATP5MC1, CCDC150, IKZF3, SINHCAF, IQCE, AC016027.1, CLIP2, ENSG00000238279, AL513327.1, SNAI3, ZNF337, RRAGC, ENSG00000260483, ZFAND2B, CDC42BPG, TBKBP1, ENSG00000280277, RAP1A, ATG4C, STON1, ST3GAL4, AC004817.2, ZDHHC19, CRLF3,
CHCHD5, ZFAND3, CLIC3, ETV2, VBP1, INAFM1, ZACN, ZNF385D, WWC2, ARF6, NBPF11, POTEF, APTX, WDR7, CA12, VTRNA1-3, AC005786.2, DNASE1, LINC01012, ENSG00000215023, HOXB3, GSE1, ENSG00000250362, TDRD1, SYCP1,
GHDC, RNF32-DT, DMXL2, GM2A, ENSG00000263212, ZFTRAF1, LOC124906712, AVPR1A, ENSG00000283196, CNOT10, MED15P9, ACTR8, CELF5, TIFA, FRG1-DT, AC007384.1, KIF3A, SLC8B1, FTSJ3, IGSF3, ZSCAN21, BCRP8, CHST12, RRAGC-DT, FYN,
PAIP1, AC099508.1, ODR4, SOWAHA, GALNTL6, TRDMT1, LYSET, ENSG00000283580, PCBP3, EVC, ENSG00000267740, APBB1, OSBPL1A, RNU1-151P, SLC2A11, C16orf46, KYAT1, ENSG00000240429, ARPC3, PRSS23, LOC105374328, FBXL2, CHTOP, CDADC1, PPIG,
TRIM56, NUBP2, MMS22L, GTF2IRD2B, LOC124904963, TTC6, AC011815.2, BTNL8, DUSP2, TBC1D24, AL136307.1, LIFR, ASNS, ENSG00000271150, AL358473.1, EFNB1, ENSG00000266312, ENSG00000280603, PLAC8, CELF1, MPHOSPH9, PFAS, AC097724.1, LOXL1, RN7SL692P,
LRRC40, MYO3A, MIR5188, WASHC2C, ENSG00000280893, LUC7L2, ENSG00000259984, ENSG00000234350, AL353801.3, ENSG00000272554, FMN1, DPM3, ICAM2, C18orf32, WDTC1, ARL2, ANXA6, LMF2, PRP4K, CASP2, PBX2, ENHO, PCBP2, SAP30L, CREBRF,
ABHD10, AMPD3, MAP1LC3B, MIR4428, YES1, ARHGDIB, ENSG00000268889, DNAAF6, NAXE, MAGOH-DT, ZNF440, PIGW, CALR, CIAO1, ABHD17A, RIMKLA, VASH1, BRIX1, PRDM10, RF02164, CDR2-DT, DAZAP1, AL360182.2, IFNGR2, AC120498.8,
NIPAL1, ARPC1B, USP51, C11orf58, HSDL2, RNF40, AC012313.9, ADPGK-AS1, BCAR3, ERI1, ASH1L, RN7SL555P, GUCY1B1, LOC100287808, ENSG00000231840, ITGAM, SMIM26, ULK2, POT1, KCNK6, PYROXD2, ZNF696, KBTBD11-OT1, WDR4, CENPL,
VIPR1, RNY3, PNP, ENSG00000259788, EIF5A, REL, ENSG00000252410, IGLVV-66, RNASEL, TMEM216, ZNF524, HSD3B7, CMC4, LRFN4, CFAP206, CAPN10, SRPK1, CYP39A1, TP53TG5, GID8, UBE2Q2P1, IL1RN, TRGV7, STXBP4, CCDC74A,
EEF2K, TRERF1, ARMC9, BROX, CNTRL, RNU6-1219P, UBE2J2, LOC124904795, NUP62CL, DAB1, CUL7, MIR3689B, FBXL5, FANCB, EPS15-AS1, EPHA3, C5AR2, ENSG00000176912, TERC, CYFIP2, NLRP7, CD3D, GBX2-AS1, PADI4, ENSG00000224128,
RGS3, CSDE1, AC007950.2, ENSG00000279959, TBX15, ENSG00000267268, FNIP1, GSEC, PPP1R9B, MRPL14, CLDN18, BNC1, RHOC, KIF16B, CFAP46, SLC5A2, ENSG00000256155, PLOD1, C9orf40, SETBP1-DT, C1QL4, LRIG3-DT, KLHL18, MIR27A, POLD2,
ENSG00000283590, BTG4, SMG1P5, SRBD1, ENSG00000280017, TRIT1, MARVELD1, VAMP7, LIPG, ENSG00000279601, KRT8P12, RNY1, DPH6, ANKEF1, PHF6, AC008764.6, ZNF283, GUSBP12, LHFPL5, ENSG00000279491, STK11, AC069148.1, ZFY, ESCO2, D2HGDH,
ENSG00000230866, S100A6, C19orf48P, DUSP23, ENSG00000250290, PLEKHH3, FUS, TTC16, TNFRSF10A, C2orf78, B4GALT4, WDR6, GASK1A, SLC71A3P, MDN1, WEE1, ENSG00000256151, ENSG00000217643, LINC02987, CCDC22, ENSG00000251450, GAREM2, NPC1, ZNF320, SMAGP,
ERV3-1, EBPL, DENND6B, YTHDF1, WDR82, LINC01036, LOC642361, CHILL1, AP006333.1, GYG2, RAP1GDS1, TRIAP1, HDHD3, ANKRD54, MCM8-AS1, MBOAT7, AL645939.4, POLG-DT, BARHL1, COXFA4, NBN, ZBTB8A, PDIA4, CDKN2A, MID1IP1,
SH3PXD2B, ATXN10, ENSG00000226121, CD68, LINC00552, ABHD17B, BAIAP2-DT, VSIG10L, AP3B2, SLC37A4, DHRS13, ELAPOR1, CTPS1, ZNF18, NRAS, GUSBP5, JTB, GPR148, ENSG00000163156, HSPA14, TRIM7, MYC, ENSG00000279259, AC018761.4, UTP11,
BTF3P14, DDX42, SDHA, DMXL1, USH1C, MOCS1, CTNNBL1, ENSG00000224614, DEK, TEX30, SNAI2, CPSF4, CCDC28A, HNF4G, SPTB, HDLBP, ZNF341, AP3D1, CNPY2, ZBTB26, ENSG00000255439, VKORC1, ENSG00000166272, ENSG00000269026, LVRN,
RFX2, AL500522.1, AL022328.1, IL6, C5orf15, LINC00426, TAF6L, FAHD2A, GALNT7, SMARCAD1, REEP4, ZNF710, NHS, RAPGEF6, GSK3B-DT, TRNAU1AP, PPIL4, FAM86C2P, MSH3, COL15A1, TBP, PLCH2, BTN2A3P, INSIG1-DT, NANS,
HYOU1, RXFP4, PLEKHA5, PPP1R15A, AC002480.4, MIR17HG, SEC24A, WDR83OS, AC025580.3, AC124276.1, NAA35, GSPT1, PABIR3, TM9SF4, CDK5R2, TPPP, MED22, LRRC59, CCDC77, EPHB6, B4GAT1, METTL17, ENSG00000253798, LRRC52, RN7SL521P,
RASAL2, ATG2A, TRABD-AS1, ENSG00000237643, BASP1, MIR4733HG, TMEM248, ABI1, ENSG00000279164, LOC780529, H3C12, GPSM1, NACC1, CEP44, OSTC, CC2D2B, CCZ1P1, NUCB1-AS1, HS6ST1, GUF1, BBS12, C10orf95-AS1, LAMP1, POLR1F, ZFAND2A-DT,
PYCARD, AUH, ENSG00000254064, PAQR4, MME, HNRNPCP7, HSD17B11, PSIP1, CTNNA1, RTL5, FZD4, SHC1, DHX29, CYP2R1, WHSC1L2P, KLF6, ZNF805, SNAP47, SUCO, ZNF687-AS1, AC098934.4, SNRK, SRD5A3, C1D, POGLUT1

Factor: E2F6 (E2F transcription factor 6)
